Set: rays missing WBPhenotype:0001509
Species: Caenorhabditis elegans
Database: WormEnrichr library RNAi Phenotypes WormBase 2018
Set type: genes associated with a phenotype

Genes (17):
K07A1.10, ykt-6, swsn-7, mdt-6, aspm-1, lit-1, pop-1, sys-1, egl-27, rba-1, hda-2, nhr-25, tbc-6, lin-53, hda-1, zyg-11, rnt-1
